# muscular atrophy

Organism: Xenopus laevis
Source: Alliance of Genome Resources disease annotations
Evidence codes: IEA electronic annotation

Derangement in size and number of muscle fibers occurring with aging, reduction in blood supply, or following immobilization, prolonged weightlessness, malnutrition, and particularly in denervation.

Associated genes (8):
- cav1.S (caveolin 1 S homeolog): implicated via orthology, IEA based on CAV1 (Hsa)
- igf1.S (insulin like growth factor 1 S homeolog): marker via orthology, IEA based on IGF1 (Hsa)
- cebpb.S (CCAAT enhancer binding protein beta S homeolog): marker via orthology, IEA based on CEBPB (Hsa)
- cebpb.L (CCAAT enhancer binding protein beta L homeolog): marker via orthology, IEA based on CEBPB (Hsa)
- il6.L (interleukin 6 L homeolog): marker via orthology, IEA based on IL6 (Hsa)
- igf1.L (insulin like growth factor 1 L homeolog): marker via orthology, IEA based on IGF1 (Hsa)
- il6.S (interleukin 6 S homeolog): marker via orthology, IEA based on IL6 (Hsa)
- cav1.L (caveolin 1 L homeolog): implicated via orthology, IEA based on CAV1 (Hsa)

Further genes annotated to more specific terms (8):
zc4h2.L slc16a2.S slc16a2.L zc4h2.S pip5k1c.S ano5.L ano5.S pip5k1c.L

Identifier: DOID:767
Synonyms: amyotrophia; muscle atrophies; Muscle Atrophy; muscle wasting; Muscular Atrophies; Neurogenic Muscular Atrophies
Parent terms: is a myopathy; is a Neuromuscular Manifestations; is a Atrophy
Child terms with annotated genes: Allan-Herndon-Dudley syndrome (2); lethal congenital contracture syndrome 3 (2); Wieacker-Wolff syndrome (2); Miyoshi muscular dystrophy (2)
